Septo-optic dysplasia
Homo sapiens, Enrichr library Rare Diseases AutoRIF Gene Lists

Set type: genes associated with a disease
Resource: https://amp.pharm.mssm.edu/geneshot/

Genes (77):
SCD, SOX2, GHRH, FGF8, GLI1, IGF1, GLI3, PRL, SOX3, HES1, ABR, IHH, ERG, CRIPTO, FAS, AVP, TGIF1, PROP1, HP, MARCKS, FGFR1, LHX4, SHH, NR0B1, HESX1,
AKT1, TUBA1A, SIX3, SRY, POU1F1, PURA, RHO, NTN1, JAK1, GHRHR, ANG, CDON, PITX2, LEPR, PAX3, HAL, EP300, LHX3, AIDA, TSHB, MAF, OTX2, ATP8B1, TLE1, CNTN2,
CREBBP, IGHD, MSC, TRH, PITX3, BCR, TBX19, TAX1BP3, SLIT1, NSD1, PROKR2, NFIX, GH1, PROK2, LHX2, GLI2, GDF6, CHD7, IGFBP3, PDK1, POMC, DCC, PITX1, FOXH1, STH,
VAX1, ABCB11
